Set: PMC4406277 F4
Species: Homo sapiens
Database: Enrichr library PFOCR Pathways 2023
Study: PMC4406277
Set type: genes read from a pathway figure of a published paper
Resource: https://pfocr.wikipathways.org/

Genes (29):
ATM ATR BUB3 CCND2 CCND3 CCNE2 CCNH CDC14A CDC7 CDH1 CDKN2A E2F1 E2F3 E2F4 EP300 HDAC1 HDAC2 HDAC3 HDAC4 MCM4 MCM6 MPEG1 PRKDC PTTG2 RB1
SKP2 SMAD3 SMAD4 TGFB1
